Transcription factor: SETBP1 (SET binding protein 1)
Species: Homo sapiens
Database: ChEA3 tissue library, innate immunity
Content: genes co-expressed with the factor in samples of this tissue

Co-expressed genes (300):
DACH1, ZNF711, SCRN1, ZBTB18, RFX3, ZNF532, MCC, ABI2, GAB1, KLF12, NBEA, TOX3, FZD3, ZNF608, RUFY3, ZFHX4, TP53BP1, RALGPS1, FAT3, LRCH2, DENND5B, MAGI1, APP, PEG3, SOX9,
LRRC4C, PREX2, OGA, PYGO1, ZNF536, ADGRB3, SCN3A, WNK3, DZIP1, CASD1, ARK2C, KLHL23, FNBP1L, SOX4, PTPN21, TMEM47, ZIC3, YES1, SLAIN1, PAX3, LRP6, MYEF2, ASXL3, PPP1R9A, TNKS,
PCDH17, TMEM178B, ANK2, GRIA3, MAP2, ADGRL2, GLI3, KIF5C, TJP1, GRIA4, KIAA1549, PNMA2, MPRIP, CADM2, DLG5, ROBO1, NSD3, FAM171B, MID1, RP3-403A15.5, MPDZ, ADGRL3, FIGN, KIAA1549L, SPTBN1,
TRIM2, KIF3A, CACHD1, MAGI3, BICD1, STOX2, IRS1, CSRNP3, MAP6, CTNND2, GPM6B, PCDHA6, ERBB4, TTC3, MYH10, VANGL2, TENM3, AUTS2, NOVA2, PCDH7, NOL4, SGCB, TMEM200C, PDZRN3, DPP10,
CXADR, CLVS2, ZNF521, CADM4, WNT3, RSF1, RBFOX2, CDK5R1, ZIC1, EML5, MBOAT2, RCN2, MEGF10, SDK1, NCAM2, PGAP1, SEMA6A, FSTL5, EFNB2, NOS1AP, PCDH10, NCKAP1, POU3F4, DCLK2, DCX,
MSL1, SCN3B, DCLK1, ZEB1, ENAH, TMEFF1, MN1, NEO1, YAP1, AFDN, WASF3, KIF5A, LSM14A, POU3F2, ST8SIA1, ADAM22, UNC5D, SOX11, CRISPLD1, PAK3, SNAP91, CACNA2D1, MMP16, PTPRD, ADCY1,
EPB41L4B, DDAH1, PCDHB2, LIFR, BSN, YPEL1, MAPK10, ABAT, LDLRAD4, CHL1, SLC35F1, SYT11, RAB6B, ANKRD50, DACT1, ZFYVE9, CLASP2, ZIC5, PFN2, MAP1B, HNRNPDL, NRG3, PCYT1B, JAM2, PARD3B,
NAP1L3, CASK, MTURN, KIF1B, THSD7A, DLG2, ROBO2, LRP4, ELAVL2, AKAP6, KIF21A, GOLGA2P10, AKT3, GRIA1, PCDHB10, PCDHGB6, ARL10, PTPRZ1, MAP9, FLRT3, ELMOD1, SERTAD4, ST8SIA2, NFIA, SMARCA1,
TRPC1, NMNAT2, CDH2, FAM184A, NOVA1, FBXO11, CDO1, HMGN1, PRICKLE2, PARD3, PREPL, LRP2, SCHIP1, COL4A5, GABRB3, GAREM1, NLGN4X, PPFIA2, SV2A, CASC3, GPRASP1, ZIC4, TENM1, MAGI2, CCDC102B,
SEPTIN3, CRB2, NAP1L1, LRRN3, NUDT3, CNTN4, TSPYL4, CNTN1, SCN8A, GPRASP2, PDE3A, PCDHGB7, AGAP1, RUNX1T1, KIF26B, NTRK2, SORBS1, ARHGAP21, PNMA8A, AP2B1, LRATD1, KIF1A, EPHA5, RAB3C, FAT4,
PIP4K2B, PLPPR4, IGDCC4, SRGAP3, ADGRA3, DLG3, TEAD1, NINL, ZMYND11, CLIP3, PTK7, ADCYAP1R1, RFX4, MATR3, POU3F3, TMTC4, NRCAM, CNN3, IRX2, CELSR2, GREB1L, QKI, LRRTM2, PCDHA11, TCAF1,
SYT13, DYNC1LI2, PLCH1, GRID2, YLPM1, PLXNA2, CDC42BPA, SLC12A2, PRRC2B, BCL9, RFTN2, CXXC4, ARHGAP39, USP22, WNK2, WASF1, FAM171A1, FRRS1L, SOX1, PGAP4, VGLL3, JAM3, ATRX, DHX40, EBF2
